Organism: Homo sapiens
Source: Harmonizome dataset Pathway Commons Protein-Protein Interactions
Set type: interacting protein
Association: protein-protein associations from low-throughput or high-throughput protein-protein interaction data
Measurement: association by data aggregation

Genes (1850):
TXNDC5 PFKP MPST ACTG2 NUP62 DDX42 CLTCL1 WAPL CPSF7 PLS3 LLGL1 KANSL1 CDK4 RPS11 SRPRA FASN CSNK2A2 MLEC HSP90AA1 CALCOCO2 ACTC1 RPS18 RPL18A HSP90AB4P ORC3
SLC3A2 ADNP POLR3D TUBA4A USO1 PRR4 CRKL CHM CCT6A WRNIP1 SNX2 CHD1L SEC24B RPS17 IMPDH2 SDHA UBA52 MCCC2 SAP18 PLK1 PIP DAP3 WDFY3 APOB SNRPD1
RPF2 UQCRH HSPA13 RPL15 BUB1 SEH1L STAT3 TMOD3 SRPK1 RPL23 MCM4 RARS1 CDKN2AIP PRPF39 DSC2 GNAI3 PPP2R2B GMPPA PLRG1 HSPA9 TERF1 KEAP1 PDIA6 KRT75 MTA3
SLC25A12 SERPINB2 IKBKB EIF4A1 EXOC4 DRG1 NHERF1 PPP1CB ESYT1 CYP2C8 YWHAG UCHL5 FAU MSN ITGA4 EHMT1 LDLRAP1 F7 NXF1 AHSA1 ATP1A2 CHTOP FLNB HAUS7 CAPRIN1
UMPS ITGB2 NSMAF KRT85 LGMN RPL7 EEF1B2 VPS51 RBM8A NEK9 TERF2 CPNE3 CTNND1 UNC45A RPL10L MAP2K5 XRCC6 SUPV3L1 ANXA7 AZI2 PPP3CB HNRNPA3 PSMC5 ST6GAL1 GFPT1
PDXK SREK1 DDX21 TPR HACD3 FYTTD1 HSPA4 RPL6 RPS10 BCL7C CPT1A XRN2 ERGIC3 KRT3 DNAJC9 SRP9 PSIP1 TACSTD2 MYO1F DNAJC3 USP25 SUN2 PUM1 RNPEP TJP2
PPA2 NUP98 GSK3B TUBA1C RPL18 ACTB EEFSEC TRIM25 UPF2 GEMIN5 PKP3 RPL7A FLG2 IGF2BP1 ATP2A1 SDHB GYG1 AFG2A RPN1 ATP2A2 EIF2AK2 TRMT1L PKLR SEC24A SRSF10
TMX1 MAP2K3 HNRNPU PDIA5 TG PCBP2 EIF2S2 FBXO6 BAZ1A RAB39A MARK2 CSNK2A1 SF3B1 YY1 RPS20 IQCB1 ARHGEF7 RRM1 BZW2 ZNF326 RBM4 KRT6A RPS2 LDLR MAP2K2
FIS1 PPP1CC NKRF CKAP5 SBF1 DOK7 DLST FUS SMARCE1 NFIC ERLIN2 LSM2 RPL10A PRKD1 MARS1 PKN2 NAT10 ATP1A3 SEC61A1 UBE2Q1 SNX12 RTRAF LGALS3BP PSMB3 API5
ATP6V1G2 PPP2R1B ENO2 KRT9 NFKB1 RAB11B DNAAF4 MYO1E HNRNPR TUBGCP4 TUBGCP3 GATAD2B GRK2 EXOC1 ULK3 VPS36 CLU PPIF NELFCD TRRAP HNRNPDL SFN HIRA PLAA SNAPC4
RNF185 STAG2 KYAT3 NUP155 ANXA3 NOMO1 H2AX ALDH7A1 ATL3 ARF3 LRP1 SIK3 FDFT1 G3BP2 KRT71 LARP1 SSB MAP2K4 CTTN EVL AP2A1 TMEM43 COPG1 SRSF5 ALDH3A2
RPL21 POLA1 TMED10 SEPTIN7 BRD2 PGAM2 SIN3A FAM133B PCBP1 SEC22B KRT82 WDR5 CNDP2 IKBKE ERBB2 DCTN1 ATE1 SEC24C TPM1 TUBB2A RPS6KA1 POLR2B S100A2 SCYL2 HEATR3
NAP1L4 RBBP4 LDHB GSK3A RCBTB1 PRIM1 CSK TXN KRT15 HSPA1L THAP1 ACTG1 DARS2 CBS MAPK14 KRT17 ABCD1 RBM45 AMPD1 ATP5F1B ERCC1 CDC37 DHX8 ILK ARPC4
SERPINB4 PDLIM7 RPS25 ANAPC2 P4HA2 CARS1 IQGAP1 ALDH2 WDR11 EIF3B CHD7 ALAD CPSF3 PRKN NUP188 SMARCA4 EPDR1 CALU PWP1 IGF2BP2 EIF5B KYNU ERLIN1 M6PR ANAPC1
SRP19 SYK EDC4 ATG7 MTPN CDK3 BTF3 TAF12 HNF4A CYC1 INTS1 SYMPK TSR2 HSPA6 EXOSC10 EZR DIAPH1 TARDBP C1QBP CNOT1 HNRNPM RFC2 EXOSC9 HEBP2 CLGN
COPG2 CD44 GSPT1 NUDT21 ACIN1 ACAD9 ECT2 RPS3A UBD CDC5L PRKAR2A SCYL1 MYL6 ATP5MG DAGLB DDX39A ATP6V1H WDR18 CDC20 SND1 ATG3 SRSF2 ANLN HNRNPD DPF2
PSMA7 PELO HSP90AB1 NUP153 HIC2 TNK1 MYH9 PSMD12 FANCE HSPE1 VARS1 PRKD3 PAICS DHCR7 OGDH ACTR2 DDX46 SMC1A MBD3 MAGEE2 ITGA2 ATF2 VDAC3 UQCRC1 VWF
INTS12 KRT14 BIRC2 MOV10 NUAK1 RRS1 DKC1 PYGL PLCB3 RNF2 GTF3C4 NACC1 NME2 GALK1 METTL13 HSPA12A RBM28 CPSF4 CYCS ATG16L1 EHD1 ETF1 CTSD HSD17B4 PSMB4
USP24 ASGR1 ASNS TUBB6 ALYREF ECPAS CAPZB BRD7 PTK2B GUCY2F TECR RBMX EXOC2 SURF4 LSM12 RPL12 STRBP PTBP1 CYFIP2 ACTN2 YWHAB HNRNPF PPP2R2D PDHB ARFGEF2
VDAC2 GEMIN4 KCNH2 UFD1 CHERP RPL8 DTD1 PUF60 MYDGF SEC23A RNH1 ARF4 FEN1 HLA-DRA U2AF2 SIRT3 PSMA3 MED14 RING1 UBL4A DNM1L CTSA MARK3 ARHGAP1 EIF3G
AHCY PDIA4 ACOT8 HBA2 TRIM28 EPB41L3 PFN2 EEF1A2 PSMA4 TTK CCNB1 STBD1 TOP1 XPO1 MAGED2 HDAC5 TAGLN2 HDLBP TNIK GTF2I GNAL GCN1 HBD KTI12 P4HB
TNRC6B MAP1B FANCC MAGT1 ATM YTHDC2 ALB TANC2 STRAP GFPT2 ARG1 DOCK5 FNIP1 MDN1 DYNC1H1 CAVIN1 YBEY GNA14 EEF1A1P5 ABCF3 HSDL2 VASP ILF2 NCAPG MORF4L2
GNA13 NUDC MYO15B TSLIG3A HADHB UFM1 THOC2 ROCK2 TKT UBC SPAG17 PRKACA KRT6C POLD1 NIF3L1 EIF3I BSG ILF3 KNL1 MACF1 GULP1 DDX39B RXRB TSLIG3B RPL35A
AIFM1 GM2A ACACA H3C2 CCT3 PRKACB CAMKK2 TIAL1 PRKAA1 CAD FERMT1 CEL PCBD1 DHX30 ATXN10 RELCH YBX1 DSP AURKA SERPINH1 RAD21 COPS8 PPP1CA SEC31A BMP2K
PSMB1 FOS QARS ANKFY1 VAT1 LTA4H SMARCC2 NEDD8 KRT24 TGM1 YWHAE CTNNA1 CACYBP CUL5 TUBB4A KDM4B LYN WDR75 DDOST ATP1A4 RPL22 MAPK13 INTS6 EXOSC3 KRT8
KIF4A UGDH LRPPRC TUBG1 LYZ SART1 AFG3L2 TPI1 SENP3 RAB2A BAG4 TPM3 CDK12 RPLP2 PHB1 PABPN1 HK1 DNAJC13 PRKAA2 CSTB EIF5A TTF2 PSMD14 ZNF510 SQOR
TBC1D2B C10orf90 SMARCA2 HUWE1 SNRNP27 GNAO1 NBN SMC3 KRT18 KHSRP CDK9 SUPT16H RCN2 NOM1 TF HAX1 UBA7 SYNE1 PSAP CMBL RAB14 RCC2 CUL3 SLK NFKB2
COPS6 LANCL1 ATAD1 HBS1L DEPDC7 ALDH9A1 OCIAD2 AMFR STAU1 SF3A2 RPS15A PSTPIP2 STK3 DDX3Y PSMC3 MDM2 SLC7A5 PRKCI TWF1 HDAC6 WASHC5 SCCPDH RAP2C OXSR1 NR2F2
NUDT16L1 LGALS7B NR2C2 ATP5F1A RPL30 MSH6 SF3A1 PKM CARM1 GTF3C1 COPS3 TSR1 CHAF1B VCP PIM1 RMDN1 ERLEC1 RO60 STK24 FMNL1 NIP7 OPLAH HNRNPAB KIF27 CMYA5
FAF1 SNRPG SDF2 THOC1 TBC1D15 TMPO CSE1L AAMP PELP1 NCBP1 EXOC7 FANCG YWHAZ MSH2 GNA12 SF3B3 KIF5B SH3BP1 GTPBP4 DYNLL1 UBA5 MAN1B1 HSPA1B CHI3L1 RACK1
SNRPF KRT16 RTN4 PPM1D COPA RAB1A CUL4A UPF1 SYNCRIP SEPTIN9 VPS35 H1-0 HLA-A CPSF1 GLB1 RNF32-DT DHX15 TGM3 MAX RFX5 POLR2E TUBB8 DAZAP1 RPL14 INTS13
ORC2 HSP90AA4P HADHA ANXA2 AHNAK MTA2 RPS12 CIRBP PPA1 SARS1 SHC1 STIP1 NSF HSP90AB2P KRT13 TNFRSF1B UBE2L3 ERP29 CBR1 POLR1C SUB1 PGAM1 TRA2A TBK1 ANXA4
CNN3 LIMA1 SNRNP200 HNRNPL ANP32A MARCKS LRRC47 NUP37 MED12L EHD4 IKBKG TCP1 PRKAB1 RPSA EXOC5 ARMC8 TUBAL3 HELLS CCT4 MCM6 ZC3H4 TAF9 TNPO2 PSMD4 RPS28
PA2G4 CCNT1 PRKAG2 YEATS4 FKBP10 PAK1 BRD4 STK10 ALDH1L2 SRRM1 DTYMK MACC1 ARID1A RPS14 TBKBP1 PRKDC RPL7L1 LRRC15 PRKCD CCT7 MED4 HSPA8 USP48 CTPS2 H1-4
PCNA CLIC1 DIDO1 KRT78 SUMO1 NCSTN ARGLU1 GNB2 ACADVL TMED9 SNRNP70 HSPH1 AP2B1 HSD17B10 TEX10 AAK1 AP3D1 RPLP0 NR2F6 ZNFX1 MPP2 UBE2M GAR1 PLOD3 TAF5L
APEX1 SF3B4 LMO7 STAB1 UBE2R2 PRPF8 GRK3 RPL28 ACAA1 ARHGEF1 LCP1 MAP2K7 DNAJB11 DHX36 CS DCPH1 WBP2 BID DES PDIA3 CAMK1D LYAR PKN1 PSMA6 IPO8
TOR1A HADH MLLT3 WDR26 CNOT10 PSMD13 GSN PGAP1 ANAPC7 CDSN KIF5A MYH10 ACADM COPE PNN HNRNPUL1 RBBP7 CAPZA1 KRT33B DNAJB1 SMU1 ZNF638 PARVA TXNDC11 DCD
SHOC2 FLII OTULINL RUVBL2 SCAF8 RPS29 SRRM2 RAE1 PPFIA1 RBBP5 APBB1IP SFXN3 CKAP4 ATP5F1C EFEMP1 DDX17 U2AF1 CAT ACTBL2 RAVER1 MED12 C18orf32 EBNA1BP2 PDPK1 GFM1
PLOD1 EXOC3 XPO7 CDC27 SFXN1 PRPF3 SEC63 HLTF LIN7A GPS2 G3BP1 ATP2B3 PPL RANGAP1 CHMP2A RAB10 GNL3 SRSF6 ARHGAP4 OS9 KRT10 CALM1 FAM91A1 EIF4G2 MIF
RPS16 NOC3L SSR4 FTSJ3 ATP6V1A PITPNA EIF3L UBN1 MAPK6 INTS8 NDUFS1 AFG2B BLM SPR MDH2 CUL4B GTF3C2 AURKB NOP2 TBL1XR1 ICAM1 ETFA DHX29 NELFB MTTP
ACTR1A TUBGCP2 AZGP1 VAPA EEF1D KRT2 FBXO22 PRCC RAD50 SLC25A3 DNAJA1 RPS24 CPSF2 S100A16 GSTO1 RFX1 NRG1 BLMH MAPK7 PPP2CA SSUH2 RPS26 FTO NIPBL JUP
GABARAPL2 S100A4 GPI WDR33 CLP1 UBE2N RPS21 DDX6 PSMD7 USP9X SLC25A24 SPEN FUT1 PRPF40A SGPL1 KIF11 SNRPB2 E2F1 ALDH18A1 ACAT1 PUS1 BABAM1 THOC6 TSG101 ANXA11
TMED2 CARD9 PRDX5 RTCB ARFIP1 GANAB RNF17 HSPA5 XRCC4 YTHDF2 PSMC1 COPS5 SNW1 BABAM2 EIF5A2 GABARAP NUP42 NSUN2 SHMT2 DOCK1 SPTBN1 RHOC NME1 PIK3R4 AIMP1
WDR1 DNAJC10 PRKAG1 RPL13A ARF5 CALR DNAJA2 ARCN1 KRT7 SSBP1 GNAI2 XPO4 LPCAT2 EED NIPSNAP1 ATP5PO FKBP8 PHB2 POLA2 POGZ ATR DDR1 POLR3H KTN1 MCM2
CKB RAN AIMP2 SLC25A13 AARS1 LARS1 KIF21A FH NACA HPRT1 NOLC1 SF3A3 RRP1 NCOR2 DGAT2L7P KRT77 NIBAN1 SLC2A1 DDX23 YLPM1 P3H1 MARK4 LAS1L ITPK1 EIF3E
TOR1AIP2 RPS6 TMEM160 PABPC1 CHEK1 NASP VTN DDX19A MCRIP2 TUBA3E CDC37L1 PRDX4 CFL1 PLS1 PHAX PICALM GNAS RFC3 DDX41 RBMXL2 TPX2 DDX4 S100A9 PPT1 ZMPSTE24
CALML5 NCAPD2 PSMD2 POLR2A CHD4 IDH1 WDR77 RBM4B FHOD1 GEMIN6 PARVB KPNB1 HNRNPC IGHG2 KRT76 MLH1 RALY SRSF1 EIF2B4 TUBB4B NPEPPS PACS1 CPSF6 BRD8 SMCHD1
MAPK8 SIK2 HDAC1 CANX POLR3B EXOSC4 RPLP1 DSG4 USP39 PRDX2 KIFBP AGPAT5 ZC3HC1 CDC16 RAB33B TARS1 FAM120A SRP14 WDR24 EXOSC2 PRKD2 PSMC4 PSMD6 SERBP1 NUF2
DUT RBBP6 OGDHL WDR62 CYRIB NSUN5 PFKL CYRIA TNFAIP2 ERO1A DLAT TUT4 EIF2S1 LARP4B MATR3 DOCK8 RPS19 PTBP3 APEH PGK1 MTHFD1 OAT HSP90AA2P KBTBD6 PABIR2
RAB3GAP2 BCAP31 PSMA2 DNM2 H2AZ2 DDX3X ATP2B2 AP2M1 PTPN1 ATIC TTBK2 IRGQ RSL1D1 VCL TLR2 EXOSC6 LMNA SMARCAD1 GUSB POF1B SAMHD1 GATAD2A DDB1 GAPDH RPL4
IKBIP RPS6KA6 GRWD1 SERPINB8 DDX27 NUP210 TNPO1 ACTN4 NAXE PRP4K TXNDC12 PSMD1 KRT1 RPL34 NIBAN2 FANCI UFC1 C8orf33 DIAPH3 ALDOC CHD8 TLN1 TPP1 KDM1A HAT1
AP3B1 HDAC2 INPP4B LUC7L2 SNRPB METTL23 GPC6 RPL17 PTBP2 ILKAP EPRS1 SRSF7 DPYSL2 SOD2 YWHAQ BUB3 EPS8L2 PCNT INTS3 KARS1 SDF2L1 RPTN BTAF1 PRKCSH MYCBP2
FBL NKX3-1 PSME3 LENG9 H1-10 PSMD11 DARS1 PUM2 PKP1 CLASP1 SEC31B TIMM9 GABARAPL1 NUP107 ADRB2 SEC23B TLN2 TIMM44 SLC25A5 HNRNPK PRPF38B AGO2 CLINT1 CDC23 CAPN2
RPL13 RPS4X GNB3 TRIM45 HSPA7 UBA1 FANCA AKAP8 GOT1 SMARCD1 ABCD3 EIF3A MCM5 VSIG8 DYNC1LI1 PRPF19 CYFIP1 CCT2 ACOX1 NRDC ANXA1 G6PD HNRNPH2 SNRNP40 RPL19
RPL26L1 CARD10 TIMM50 FERMT2 PRH2 FAR1 VDAC1 DNAJA3 SERPINB13 AGL RIF1 TENM3 VIM RANBP6 NCOA7 OPA1 ATP4A KPNA1 S100A8 NUDT1 PSMC6 SCRIB VRK1 RPS7 PRMT5
ATP1A1 ACLY TUBB1 NQO2 EIF4A3 TAOK1 CDK5 DOCK2 ENAH EIF4A2 RPS23 ELAVL1 GRN GOLGB1 SMC2 LRRC40 CASC3 DSC1 HNRNPA0 KIF5C PTGES2 FKBP4 DHX9 SHROOM3 HARS1
CDK1 COA6 LRRC8C EWSR1 ACTN3 PGM1 FANCF CPS1 CLTC NR4A1 HLA-B GTPBP1 SPTAN1 NUMA1 NPM1 COPB2 SNRPD2 MELK RPS3 RIOK1 NME2P1 BUB1B LDHA TUBA3C SUMF2
POLR3E PURA STK4 WIZ PEF1 VPS33A RBM10 GLA TRIP12 GPRC5A NDC80 DNM1 NIPSNAP2 SNRPD3 RNMT PARP1 PCMT1 DDX47 CCT5 ERCC6L TRIP13 RNF126 CAND1 PRDX6 BZW1
OTUB1 PAIP2 CAPG IGF2BP3 PRKCZ ECH1 ATRX ABAT PRDX1 POLE PRPF6 RPS5 SRSF3 H4C6 TUFM RPL27 ARF1 PYGB EIF2AK3 IK DDX20 PDHA1 DNM3 CORO7 NUP93
RPL23A EIF4G3 CLPX SMC4 DDX19B IGHM CBR3 UBE3C CYB5R4 RBM17 QPCT HNRNPH1 ETV6 COLGALT1 ATP2B1 AGO1 ANXA5 UNC80 KLC1 CSTA MAP7 CYP4Z2P RPL37A CUL1 LMAN2
HNRNPA1 TFG ACTL6A RPS6KB2 MSI2 ASAH1 HRNR BASP1 GDI2 RNF130 MYBBP1A PRKAB2 APOBEC3B HYOU1 ATAD3A PSMD3 RBM14 PAK4 STXBP2 KCNQ4 IPO5 SRSF11 MIOS PRIM2 TPM4
PEBP1 SUGT1 SF3B2 PAXIP1 MED16 SFPQ ABCF1 ESYT2 DDX5 NEDD4 ABHD10 CUL2 PSPC1 GSTP1 GLS PRRC2C SCAMP3 NCKAP1L UBE2S RPS6KA3 HNRNPA2B1 BCL2L2-PABPN1 EIF2D FLCN MAP3K11
HEXA KPNA2 RFC4 DLD SCFD2 SART3 ACTN1 TUBA1B CAP1 UQCRC2 YBX3 RBM15 FER RPS27 TRIM21 GTF3C5 RPL5 EDEM3 SERPINA12 GRSF1 HNRNPH3 SERPINB3 AHSG DCTN2 GPC4
MCM3 RAD18 HP1BP3 SLC1A5 CNOT11 CDK2 HSPB1 IGKV1-5 RAB7A SQSTM1 RDX SNRPC ELF2 TLR1 ATAD3C RPL10 USP15 FSCN1 PPIA HIBCH SRP72 USP10 TUBA1A LIMS1 SPATA7
RANBP2 H2BC13 PPP2R2A GLUD2 GYS1 SDF4 DDX24 KRT19 XRCC5 PBRM1 RPL31 SETX ANK2 VPS54 EIF3F GAK VPS45 LAMB2 EIF4G1 HSPA4L KIF2C SNRPE KHDRBS1 RAB11FIP5 GSDME
RBM39 BCAS2 PDCD6IP FUBP1 IDS BCLAF1 HDHD5 RPS6KA2 TMC1 SLC25A6 EIF3D CTPS1 PSMA5 PLIN3 ARHGEF2 GNAT3 PFN1 RPL11 TEFM POFUT2 ATP6V1B2 DSG1 SFI1 CNOT3 H2AC4
IPO9 ARAP1 TOX4 ATP2A3 MTREX TRUB1 TP53BP1 NBR1 ATG4B SMARCC1 POLR1A H1-2 LETM2 MYC EPPK1 FANCD2 DYNC1LI2 RAB15 TOR1B ELMO2 PRKCA ENO1 POFUT1 ERAL1 THRAP3
EFTUD2 PGM2 ERP44 DMAP1 S100A11 ACTA2 PPP2CB RPS13 NSDHL CHD3 GFAP TLR4 RPL36 AQR SRSF4 GRPEL1 DHCR24 OLA1 PSMB2 PPIB SNUPN AP1B1 KRT80 WDR45B ANP32B
KCTD12 RRBP1 MVP PRDX3 FIP1L1 PRXL2A RBM34 VPS33B COPB1 MAPK1 MAD1L1 LRRC1 NONO IPO7 EEF1G PABPC4 GART DHX57 ZC3HAV1L PPP2R1A CAMK2D CAMK2G RPS9 RPL24 RPL3
PIGK TNK2 CTNNB1 KRT6B FKBP1A MORF4L1 CSDE1 TFRC KRT5 STAG1 ZWILCH CCT8 GARS1 HSPD1 PRPH PCK2 EIF2S3 KMT2D RACGAP1 HIP1R NUP214 PHGDH SMARCB1 RAB11A NAP1L1
SHTN1 H2BC21 CHLSN BRIX1 MLKL PRMT1 TAF15 APMAP RUVBL1 BCKDHA TJP1 RPS6KA4 XPO6 BAG6 ADK FAF2 TRIM68 TANK IMMT SRP68 RBM7 SUMO2 HERC2 SMARCA5 COXFA4
ZBTB7C ITGB4 MRE11 RFC5 POLR3A FLNA NF1 XPOT MAGED4 RPS8 TIA1 SNRPA XPO5 RPL27A EIF3C ITGB1 NCAPH CDC73 NUP88 IARS1 PDCD6 HTATSF1 KRT35 NUCLEOLIN EIF3H
DYNC1I2 CSTF3 DDX1 RCOR1 EEF2 MOGS CWC15 SRRT PSMC2 SARNP KRT31 S100A10 RFC1 SNRPA1 RPN2 AGGF1 IDH2 TAB2 EEF1A1 PFKM GMPS WDR59 TRAP1 SMN2 EXOSC1
LPCAT1 TUBB EGFR ATP2B4 ACO2 U2SURP HMGB1 PCF11 ALDOA RAB2B YAE1 PSMB5 CNOT12 PARP4 GTF3C3 ELP1 LRWD1 SRP54 EIF6 PLEC TUBB3 NCOR1 PABPC3 DOK1 KRT4

Set: HSP90B1
heat shock protein 90kDa beta (Grp94), member 1. This gene encodes a member of a family of adenosine triphosphate(ATP)-metabolizing molecular chaperones with roles in stabilizing and folding other proteins. The encoded protein is localized to melanosomes and the endoplasmic reticulum. Expression of this protein is associated with a variety of pathogenic states, including tumor formation. There is a microRNA gene located within the 5' exon of this gene. There are pseudogenes for this gene on chromosomes 1 and 15. [provided by RefSeq, Aug 2012] (NCBI Entrez Gene Database, 7184)
Link: http://www.ncbi.nlm.nih.gov/gene/7184
